Organism: Caenorhabditis elegans
Source: WormCat

Genes (8):
F41C6.7, F56C9.3, K07G5.5, sfxn-1.2, sfxn-1.3, sfxn-1.4, sfxn-1.5, Y42H9AR.2

Category: Transmembrane transport: ion
